Organism: Macaca mulatta
Source: Gene Ontology annotations
Aspect: biological process
Evidence codes: IEA electronic annotation

Genes annotated directly (3):
- CNR1 (cannabinoid receptor 1): involved in, IEA
- CNR2 (cannabinoid receptor 2): involved in, IEA
- GPR55 (G protein-coupled receptor 55): involved in, IEA

GO term: cannabinoid signaling pathway
A G protein-coupled receptor signaling pathway initiated by a cannabinoid binding to its receptor on the cell surface, and ending with the regulation of a downstream cellular process, e.g. transcription. Cannabinoids are a class of diverse chemical compounds that include the endocannabinoids and the phytocannabinoids.
Identifier: GO:0038171
Synonyms: cannabinoid receptor signaling pathway; cannabinoid-activated signaling pathway; cannabinoid-mediated signaling pathway
Parent terms: is a G protein-coupled receptor signaling pathway
